increased leukocyte cell number
Rattus norvegicus, Rat Genome Database, Mammalian Phenotype annotations

greater than normal number of nucleated cells of the myeloid or lymphoid lineages, found in blood or other tissue

Identifier: MP:0000218
Synonyms: increased leucocyte cell number; increased leucocyte count; increased leukocyte count; increased WBC count; increased WBC number; increased white blood cell number
Parent terms: is a abnormal leukocyte cell number; is a increased hematopoietic cell number
Child terms with annotated genes: increased monocyte cell number (1); increased granulocyte number (8); increased lymphocyte cell number (5); increased macrophage cell number (3)

Genes whose perturbation gives this phenotype (2):
- F8 (coagulation factor VIII): PMID:24931420
- P2ry2 (purinergic receptor P2Y2): PMID:19155635

Further genes annotated to more specific terms (11):
Ahr, Atm, Ccdc39, Cftr, Csf1r, Dpp4, Gla, Pon1, Rag2, Sh2b3, Trpv3
